Organism: Homo sapiens
Source: GeneSigDB
Tissue: Bone Marrow
Study organism: Human
Platform: affy_HuGeneFL
Source paper: PMID 11861292, Table51

Genes (64):
ABL1 ALG3 APC ARID5A ATF3 BCL7B CAPN1 CARS1 CASP1 CBS CD200 CD47 CDC34 CDKN1A COX17 CTSO DNASE1L1 DNMT1 ECH1 EIF3B EVI2A EWSR1 EXTL2 FARSA FOXN3
GART GMPS H1-2 H2AC20 H2AC8 H2BC11 HAMP HGF HYAL1 ILF3 KAT2A LAMC1 MAPKAPK3 MASP1 MLLT3 MRPL58 MTA1 MVP MYC NAP1L4 NEB NKRF PFKM PHB1 PTPA
PTPRK PUM3 PURA RBM10 RO60 SMPD1 SNRPN SNX1 SSRP1 TSC1 UCHL1 USP4 ZNF136 ZNF76

Signature: BoneMarrow_Zhan02_69genes
Table 5. The 70 most significantly up-regulated genes in MM in comparison with normal bone marrow PCs F5-150 Accession numbers listed are GenBank numbers  except those beginning with “HT ” which are provided by the Institute of Genomic Research (TIGR). F5-151 Gene symbol not HUGO approved. F5-152 Wilcoxon rank sum test.
